# cellular response to arsenic-containing substance (GO:0071243)

Organism: Mus musculus
Source: miEAA, GO Annotations indirect mature

microRNAs (27):
mmu-let-7b-5p, mmu-miR-15a-5p, mmu-miR-7a-5p, mmu-miR-466f, mmu-miR-149-5p, mmu-miR-34b-5p, mmu-miR-466f-3p, mmu-miR-466d-5p, mmu-miR-681, mmu-miR-340-5p, mmu-miR-3065-5p, mmu-miR-3473d, mmu-miR-26a-5p, mmu-miR-466k, mmu-miR-324-3p, mmu-miR-9-5p, mmu-miR-674-5p, mmu-miR-466i-5p, mmu-miR-30b-3p, mmu-miR-224-5p, mmu-miR-466l-5p, mmu-miR-125b-2-3p, mmu-miR-541-5p, mmu-miR-758-3p, mmu-miR-467f,
mmu-miR-24-3p, mmu-miR-696
